Gene set: RMG-I
Species: Homo sapiens
Database: Enrichr library DepMap WG CRISPR Screens Sanger CellLines 2019
Set type: genes whose CRISPR knockout reduces the fitness of a cancer cell line
Resource: https://depmap.org/

Genes (455):
RFC1, EEF2KMT, PIGK, MECOM, YPEL5, KRT8, ZNF501, RTEL1, RSPH9, TM2D1, PCMT1, H2AC20, UQCR11, RAB6A, LYRM2, PRKRIP1, LSM14A, MAD2L1BP, USE1, CROCC, KRTAP9-2, RBM48, LENG8, CKS2, SKP2,
CTDNEP1, HGS, SALL1, SLC25A41, TSC22D2, ME1, PEX5, YY1, BAZ2B, SCAF1, MIX23, BRAP, TAFAZZIN, NOL11, RGPD4, CCAR1, NDE1, ACO2, HAPSTR1, PIGY, SEC63, PPP2R2A, WASF2, ZNF705D, BTAF1,
ATAD1, CETN3, COX19, FOSL2, LOC101059918, IPPK, SINHCAF, LLPH, HMGB3, MTFMT, CCDC86, FUBP1, FAM50A, SCYL1, CSTF2, EMC7, SCARF1, COPS3, PIK3CA, RBM18, HAPLN2, METAP2, PAX8, DNAJB6, PRDM10,
RAB18, CEP192, USP36, PAK2, FERMT2, CCDC174, PPAT, PZP, ISY1-RAB43, H2AC7, ADRM1, UBE2J1, PLG, DRC1, OSBP, EXTL3, HOXD13, ITPA, SRP72, CENATAC, RNASEK, CFL1, COX20, INTS5, TAF2,
ZRSR2, SURF6, CDK2, FDFT1, RGPD2, ZMAT2, MLST8, HEPN1, KRTAP12-4, CWF19L2, ZBED11, PPAN-P2RY11, PEX6, UBE2Z, RHOG, UBC, COXFA4, PRDX2, ZMAT5, CTU2, MGAT1, BTF3, NUCKS1, ISCA2, PPP1R15B,
ZC3H13, MED12, CTU1, SKA3, VCX2, PEAR1, GAR1, SOX17, DNM1L, SMG7, PRRC2A, INTS13, PARD6B, TAF3, ANKRD65, TTC19, RPL26L1, KRT31, ASAH1, SNRPC, ZNF486, RCOR1, PARL, AVPR1A, TLK2,
PAPPA, BRD8, KAT5, BARD1, AUP1, PSG2, VPS53, CCDC12, DEFB129, ATXN7L3, UGCG, PPIE, MRGBP, KDM1A, FAF2, SAP130, CD86, ARHGEF7, STIL, IL6ST, RALBP1, CNOT2, MOB4, GOLT1B, NOTCH2NLA,
WDR46, MIXL1, CRIPTO, ACTR3, BRD7, IFNA21, SUMO2, VPS13D, MAP1LC3B, SKAP2, PTMA, NACA, HOXA6, MAP2K3, CHD8, ZNHIT1, NPHP3, ACSL4, CFDP1, TBCC, SRP14, ZZZ3, PPP1R35, ICE2, H3-3B,
PTP4A1, IGLON5, POU2F1, DNAJB11, DROSHA, INTS15, AKIRIN1, MED26, SEC62, H2AC12, UBA6, NUP58, XAGE3, PRP4K, ACTR8, ARPC3, PAPOLA, KDM2A, ETFRF1, MAEA, SPIC, DNAJC9, SCG5, ROMO1, NOC3L,
CHCHD3, SLC25A5, COG8, CYFIP1, PRPF39, ADCK2, ZC3H18, ATP5PD, GLE1, SEL1L, HIKESHI, MYG1, CD9, SREBF2, INO80B, NUMA1, CACNG2, RBM10, CMC1, NME2, RTTN, EIF4B, MATR3, NIPBL, GOT2,
NUP35, SPMAP1, TRA2B, USP7, JAM2, POTEG, HNRNPA1L2, ARPC2, NELFA, KIFBP, CDCA5, CERS2, NBAS, ATL2, EIF3H, UVRAG, INTS10, ZNF141, SYVN1, YWHAE, DPY19L1, SNAPIN, IL18, SEC16A, LGALS9C,
PPP2R3C, SHC1, IL6R, OTUD5, ZNF574, FAM91A1, NDC1, RPAIN, TM2D2, TOX4, ZNF285, MDM2, GABPB1, ZNF569, BRWD1, CEP85, PDAP1, GMNN, NSFL1C, SEC61B, KAT7, SUPT4H1, PABIR1, APH1A, GABARAP,
ZNHIT6, CDH1, ATP5PO, ADIPOR2, ATP5PF, YEATS2, ATP5MF, POLR1E, REPS1, BUD13, VPS4B, EIF1AY, EIF4G1, MIDEAS, COX6A1, CCNYL1, PIK3CB, FAM168A, CCNB1, ING3, CCDC9, KRTAP9-6, KCNJ12, EGFR, KIF18B,
TAF4, SACK1D, ZFP36L1, BZW1, MRPL43, PIK3C3, RAPGEF1, UBE2H, PNISR, RDM1, BORA, TCEAL3, NDUFAF4, PREPL, EMC4, PARD3, KANSL1, P2RY10, UQCRH, ELOF1, GNB1L, MYRF, UFC1, PI4KA, IER3IP1,
NCKAP1, ZNF85, RICTOR, ITM2B, PEX1, C19orf25, LIMS4, MBD3L3, ANLN, HNRNPM, HYLS1, TBL1XR1, BTBD6, CD3D, ZW10, XPR1, WDR26, SASS6, HMGXB3, METTL15, PRCC, SUCLA2, AK4, NFYA, RILP,
ZNF212, TTF2, UBE2G2, WAPL, UBAP2L, MEAF6, ENAH, KATNB1, UROD, EIF4H, CDC25B, UBR5, CNOT1, CUL1, ZNF431, PIK3R4, DMRTC1, KLHL41, CENPF, MIMS1, NELFE, PLA2G4B, FECH, ZNF593, INTS12,
MED29, NAA25, DDX3X, SLC39A10, CENPH, FAAP20, PLA2G10, SMIM3, USP8, MMGT1, BHLHE40, BCAP29, AP1S2, CDK4, KIDINS220, TTF1, DRD5, MTRF1L, TP73, MAGED4B, CYP3A43, MAU2, ANKRD11, TAF13, CEP350,
GYPE, ATP5F1B, ABHD17A, RBM33, EHMT2, SETD5, ABCA6, CELSR2, ARID2, SLK, BRD2, BAP1, KRTAP4-7, ZNF320, CPSF4, TIMM23, RIC1, TACC3, TMEM258, DCTN4, VHL, BDP1, HUWE1, VPS35, MAGED4,
WNK1, IMMT, EFR3A, MT1B, DCLRE1B
